microRNA set: muscle contraction
Species: Homo sapiens
Database: miEAA, miRPathDB GO Biological process mature

microRNAs (12):
hsa-miR-196b-5p, hsa-miR-133a-5p, hsa-miR-4520-3p, hsa-let-7i-3p, hsa-miR-23a-3p, hsa-miR-133a-3p, hsa-miR-133b, hsa-miR-206, hsa-miR-6825-3p, hsa-miR-1-3p, hsa-miR-4520-2-3p, hsa-miR-490-5p
